Organism: Sus scrofa
Source: Gene Ontology annotations
Aspect: molecular function
Evidence codes: IBA biological aspect of ancestor; IEA electronic annotation; ISS sequence or structural similarity

Genes annotated directly (3):
- MAPDA: enables, IBA
- LACC1 (laccase domain containing 1): enables, IBA; IEA
- ADA2: enables, IEA; IBA; ISS

Genes annotated directly: enables, IEA (7):
- ADAT1
- ADAD2
- ADARB1
- ADA
- ADAR
- ADARB2
- ADAD1

Further genes annotated to more specific terms (1):
ADAT2

GO term: adenosine deaminase activity
Catalysis of the reaction: adenosine + H2O = inosine + NH4+.
Identifier: GO:0004000
Synonyms: adenosine deaminase reaction
Parent terms: is a hydrolase activity, acting on carbon-nitrogen (but not peptide) bonds, in cyclic amidines; is a deaminase activity
Child terms with annotated genes: tRNA-specific adenosine deaminase activity (6)
